Organism: Homo sapiens
Source: MSigDB 2026.2.Hs, GO biological process

Members (8):
- P2RY4 (pyrimidinergic receptor P2Y4)
- CLCNKB (chloride voltage-gated channel Kb)
- BEST1 (bestrophin 1)
- CLCNKA (chloride voltage-gated channel Ka)
- OSTM1 (osteoclastogenesis associated transmembrane protein 1)
- SLC12A2 (solute carrier family 12 member 2)
- SLC26A6 (solute carrier family 26 member 6)
- CLCN7 (Cl-/H+ antiporter 7)

Set: GOBP_TRANSEPITHELIAL_CHLORIDE_TRANSPORT
transepithelial chloride transport
Exact source: GO:0030321
